# skeletal muscle myosin thick filament assembly (GO:0030241)

Organism: Danio rerio
Source: FishEnrichr library GO Biological Process GeneRIF
Set type: genes linked to the term through PubMed papers that mention both

Genes (16):
- naca (nascent polypeptide associated complex subunit alpha)
- myo18aa (myosin XVIIIAa)
- mef2ca (myocyte enhancer factor 2ca)
- mef2aa (myocyte enhancer factor 2aa)
- unc45b (unc-45 myosin chaperone B)
- tnnt2c (troponin T2c, cardiac)
- tnnt3b (troponin T type 3b (skeletal, fast))
- mef2b (myocyte enhancer factor 2b)
- ttn.2 (titin, tandem duplicate 2)
- mef2d (myocyte enhancer factor 2d)
- smyhc1 (slow myosin heavy chain 1)
- mef2ab (myocyte enhancer factor 2ab)
- hsp90aa1.1 (heat shock protein 90 alpha family class A member 1, tandem duplicate 1)
- smyd1b (SET and MYND domain containing 1b)
- tnnt3a (troponin T type 3a (skeletal, fast))
- mef2cb (myocyte enhancer factor 2cb)
